Organism: Caenorhabditis elegans
Source: WormEnrichr library Coexpression Predicted GO Cellular Component 2018
Set type: genes predicted for the term from their co-expression with genes already linked to it

Genes (181):
pas-4, psme-3, ndua-12, mtrf-1L, nduf-9, mrpl-49, tin-44, rps-16, mrps-18B, mrpl-2, kat-1, fbf-2, mrps-14, lpd-8, tufm-1, Y48G10A.1, mrps-12, got-2.2, mrps-2, moma-1, ndus-8, cps-6, sir-2.2, tba-4, pdxk-1,
mrpl-22, nduf-5, ZC262.5, fars-1, cyn-1, mrps-22, mrps-35, rpl-32, pgk-1, cra-1, cyn-3, haf-9, nsun-5, mrpl-16, F54D5.7, mrps-15, iars-2, R119.3, elo-2, mrpl-38, R05D3.6, tsfm-1, kdp-1, cri-3, tin-10,
etfa-1, C45E5.1, clpp-1, mrpl-11, mtss-1, dnj-21, lhgd-1, tpi-1, romo-1, nduf-6, F53A3.7, C32E8.9, gcst-1, Y39B6A.34, taco-1, sod-2, Y53G8AR.8, cox-15, elo-6, oxa-1, natb-1, mrps-18.C, pgm-2, mrpl-47, cpr-5,
amt-4, pas-7, ech-5, R151.10, C16A3.5, nmrk-1, C34C12.8, hxk-2, eif-3.H, mrps-21, nuo-5, ndub-3, mppa-1, cox-17, mars-1, mrpl-21, ivd-1, mppb-1, Y37E3.17, rpl-22, gtf-2H4, arp-1, ndab-1, ech-7, mai-2,
coq-2, alkb-1, coq-5, F40A3.3, mrpl-23, dap-3, tag-10, pdhb-1, ndab-2, asg-2, coq-8, T09A5.5, pas-2, mrps-9, ddl-3, rplp-1, hsp-60, mpc-1, nuo-6, srf-3, pas-1, anmt-2, pho-1, rpl-27, ldp-1,
fitm-2, C35D10.17, dnj-10, ndua-2, mrpl-19, F30F8.9, mpc-2, har-1, mrpl-13, mrpl-41, mrpl-32, F32H5.1, Y22D7AL.10, etfb-1, C11D2.7, mrps-26, ucr-11, mrpl-10, phb-2, sucl-2, pbs-6, gars-1, F45G2.8, C43E11.9, clk-1,
spg-7, acl-11, atad-3, nduv-2, F46B6.6, gas-1, mrps-31, timm-17B.1, daf-31, gss-1, coq-3, bckd-1B, F54A3.5, rpc-25, ppgn-1, mrpl-45, dnc-5, timm-23, tufm-2, gfm-1, haf-4, gmps-1, haf-6, cpr-8, pbs-4,
K02D10.1, lpd-5, mrpl-46, F45G2.9, wah-1, fars-2

Gene set: mitochondrial inner membrane (GO:0005743)
